Organism: Homo sapiens
Source: miEAA, miRPathDB GO Biological process mature

microRNAs (2):
hsa-miR-296-3p hsa-miR-222-3p

microRNA set: oculomotor nerve development
